microRNA set: regulation of T cell antigen processing and presentation (GO:0002625)
Species: Mus musculus
Database: miEAA, GO Annotations indirect mature

microRNAs (2):
mmu-miR-3470b mmu-miR-3087-3p
